negative regulation of mRNA metabolic process
Xenopus tropicalis, Gene Ontology annotations

Any process that stops, prevents or reduces the frequency, rate or extent of mRNA metabolic process.

Identifier: GO:1903312
Synonyms: down regulation of mRNA metabolic process; down regulation of mRNA metabolism; down-regulation of mRNA metabolic process; down-regulation of mRNA metabolism; downregulation of mRNA metabolic process; downregulation of mRNA metabolism
Parent terms: is a negative regulation of RNA metabolic process; is a regulation of mRNA metabolic process
Regulates: negatively regulates mRNA metabolic process
Child terms with annotated genes: negative regulation of mRNA processing (2); negative regulation of mRNA catabolic process (24)
Aspect: biological process
Evidence codes: IEA electronic annotation

Genes annotated directly (2):
- ptbp1 (polypyrimidine tract binding protein 1): acts upstream of or within, IEA
- ptbp3 (polypyrimidine tract binding protein 3): acts upstream of or within, IEA

Further genes annotated to more specific terms (26):
LOC100496184, meioc.2, pabpc4, dazl, rbm24, nbas, tent5d, tent4b, cirbp, pabpc1l, pcbp2, larp1b, pabpc1, nucleolin, trmt9bl, igf2bp3, LOC100488959, dnd1, elavl1, larp1, csde1, elavl4, tent5c, syncrip, tent5b,
srsf10
